ZFP91
Homo sapiens, miEAA, miRTarBase mature

microRNAs (76):
hsa-miR-8076, hsa-miR-6859-5p, hsa-miR-767-5p, hsa-miR-4668-5p, hsa-miR-424-3p, hsa-miR-7515, hsa-miR-186-5p, hsa-miR-877-5p, hsa-miR-1255a, hsa-miR-576-3p, hsa-miR-6844, hsa-miR-887-5p, hsa-miR-3663-3p, hsa-miR-6722-3p, hsa-miR-595, hsa-miR-6770-5p, hsa-miR-4699-5p, hsa-miR-5187-5p, hsa-miR-3913-5p, hsa-miR-3916, hsa-miR-6739-5p, hsa-miR-5197-3p, hsa-miR-648, hsa-miR-28-5p, hsa-miR-3180-5p,
hsa-miR-516a-3p, hsa-miR-6077, hsa-miR-4802-5p, hsa-miR-6732-5p, hsa-miR-29a-3p, hsa-miR-4516, hsa-miR-3148, hsa-miR-3125, hsa-miR-338-3p, hsa-miR-6720-5p, hsa-miR-4712-3p, hsa-miR-3154, hsa-miR-510-3p, hsa-miR-4645-3p, hsa-miR-93-5p, hsa-miR-708-5p, hsa-miR-516b-3p, hsa-miR-375-3p, hsa-miR-6515-5p, hsa-miR-3139, hsa-miR-3153, hsa-miR-936, hsa-miR-4530, hsa-miR-29b-3p, hsa-miR-4434,
hsa-miR-450a-1-3p, hsa-miR-6512-3p, hsa-miR-29c-3p, hsa-miR-218-5p, hsa-miR-6513-5p, hsa-miR-5703, hsa-miR-3124-3p, hsa-miR-6733-5p, hsa-miR-6835-5p, hsa-miR-765, hsa-miR-6807-5p, hsa-miR-1249-5p, hsa-miR-598-3p, hsa-miR-505-5p, hsa-miR-3150b-3p, hsa-miR-545-3p, hsa-miR-6886-5p, hsa-miR-4784, hsa-miR-6798-5p, hsa-miR-1909-3p, hsa-miR-6797-5p, hsa-miR-3122, hsa-miR-1255b-5p, hsa-miR-7162-5p, hsa-miR-6514-5p,
hsa-miR-548p
